Organism: Bos taurus
Source: Gene Ontology annotations
Aspect: molecular function
Evidence codes: IEA electronic annotation

Genes annotated directly (1):
- ABCB7 (ATP binding cassette subfamily B member 7): enables, IEA

GO term: ABC-type iron-sulfur cluster transporter activity
Catalysis of the reaction: ATP + H2O + iron-sulfur cluster(in) = ADP + phosphate + iron-sulfur cluster(out).
Identifier: GO:0140481
Synonyms: ATPase-coupled Fe-S cluster transmembrane transporter activity
Parent terms: is a ABC-type transporter activity
